ZNF608 (zinc finger protein 608)
Homo sapiens, ChEA3 tissue library, lymphatic

Content: genes co-expressed with the factor in samples of this tissue

Co-expressed genes (300):
BMS1 RP11-106M3.2 HNRNPU SNRPCP3 KHDRBS2 PPP1R9B SLC25A24P1 ZNF718 TAF1 ZFTA PIGBOS1 CSNK2A1 ACBD3 ERLEC1P1 ZNF605 ZFP90 ZNF629 ERICH6 RP1-283E3.4 PARG ZNF154 DNAJB13 EIF4ENIF1 FAM90A1 CSNK1G1
ADPRHL1 ZNF550 PARGP1 R3HDM2 CASP8AP2 OR7E126P HCG22 ZNF785 DET1 ARMH4 FUT4 AC096579.13 PRPF18 SUZ12P1 AC010980.2 CTD-2547E10.6 RP11-643G16.4 GNRHR LINC00680 WEE2 PGBD4P3 SGO1 TEX21P OBI1 RP11-6L6.2
RP11-248C1.3 ZC3H10 MRPS31P4 SH3BP5 CHMP4A GANC ZNF518A PSPC1P1 BRI3BP RP11-346J10.2 RPL7P42 GFOD3P ZNF596 INCA1 FAM238A ZNF512 RP11-795F19.5 RP13-726E6.2 DNAAF4 CSPG4P10 ZBED1 AC092835.2 RIOX1 WASHC2FP LIAT1
RP11-113C12.4 RP11-15H20.8 DEFB109B RP11-123K3.4 RP11-475I24.9 ATP2A1 MIPEPP3 RP1-302G2.5 RP11-204M4.2 CTD-2313N18.7 ZNF761 AC009120.3 RP11-885B4.2 SLC25A51 RP4-533D7.3 RP11-303G3.6 ZNF345 FBXW8 WASHC2EP CCDC179 ALG1L2 CREB1 GINS4 KDM4A VPS11
RCC2 ZFAT NBPF5P RP11-141C7.5 ANOS2P RNASE11 HMGB3P20 RP11-128B16.5 IFT70B NBPF1 KNOP1 RP1-172N19.1 PRIM2 ROCK1 UBE2Q2P2 TRIM26BP ENPP7P1 RP11-402G3.5 THUMPD3 AC005779.2 ZNF383 RP11-6B6.3 SLC71A3P HSFY2 RFX4
CTB-161M19.2 CDIPTOSP NSUN6 LRRC77P CTD-2666L21.1 BMS1P2 JRK FDPSP7 CH17-478G19.2 CEP164P1 AC007228.8 ZNF232 LRRC37BP1 TSSK1B RP11-551L14.8 TRPC5OS RP11-508N22.9 NKAPP1 RP3-461F17.3 ZKSCAN7 CTD-3105H18.18 FAM236A SSUH2 SAPCD1 RP11-206L10.8
FIGNL2 AC130709.1 TTC36 ZMYM4 ZKSCAN2 HCG27 GS1-259H13.13 CSPG4P11 TDH NCOR1P1 ZDHHC4 BMS1P4 CFAP99 ZNF839 MRPS31P5 POM121L9P DFFBP1 PGAM2 H2BC1 IDSP1 SMURF2P1 DCP1A SMIM8 WASHC2A AC005154.7
ERCC4 RP3-511B24.5 RP11-505K9.4 TRGV1 RP11-141C7.2 RP11-252A24.2 RP11-453E17.3 KIF27 RP5-937E21.8 RPL23AP53 RP11-73B2.6 ZNF969P RP11-111F5.5 AC007875.2 SPDYE18 INHCAP CTC-281F24.5 PPP1R2B SMIM2 RP11-27I1.4 BMS1P7 ATE1OSP POLR1HASP RP11-574E24.3 OR7E47P
RBM4B AC131097.4 NR2E3 RP11-274B21.13 RP11-192I24.1 STARD5 BMS1P3 CD99P1 FADD HAUS5 ANKRD18CP MYCN RP11-402G3.3 RP11-84A14.6 CXorf51B BBOF1 ZNF813 AC068279.3 AC004381.8 CATSPERZ RP11-343C2.7 RPL23AP87 ZBTB45P1 AC092651.1 RP3-465N24.5
RASA4DP SHQ1 FER1L5 RIC1 ANTXRL DCAF8L2 PFN1P4 PAGE2B TUBA1B DEFB109D RP11-301M17.1 GAPDHS SUGT1P1 FGF11 CAPN3 RPSAP41 FKBP4 CCDC150P1 C2orf92 LINC01347 HSPA14 TUBA3C BICD1 AC006116.20 MRPL35P3
PDXDC1 NEURL4 CCDC200 RP11-392E22.5 LMO7 CST13P AC010547.9 PDZK1P1 RP11-69A21.2 PPP1R2 FAM53C TMEM191C PAIP2 RP11-382B18.5 GPR79P TPTE CHRNA5 C16orf82 RP4-614O4.11 RP11-100G15.12 CCDC192 NOL12 THAP9 LRRC7 ENPP7P4
ZNF765 RXYLT1 C10orf143 AL450992.6 NSFL1C RP11-407P15.1 RP11-423H2.1 ZNF22 STRIP1 SPTLC1P1 UBE2Q2P11 RP13-33H18.1 RPS21P4 AP000304.12 AC093642.5 RNY4P13 ACBD6 EIF2S3 GLUD1P2 RP5-1065J22.4 RP11-262H14.11 CCDC180 KIZ E2F4 ZNF137P
